# TG(22:0/20:3n6/20:3(5Z,8Z,11Z))

Organism: Homo sapiens
Source: Harmonizome dataset HMDB Metabolites of Enzymes
Set type: metabolite
Association: protein-metabolite associations by manual literature curation
Measurement: association by literature curation

Genes (34):
- APOA1 (apolipoprotein A1)
- APOA4 (apolipoprotein A4)
- APOA5 (apolipoprotein A5)
- APOB (apolipoprotein B)
- APOC3 (apolipoprotein C3)
- APOE (apolipoprotein E)
- CD36 (CD36 molecule (CD36 blood group))
- CEL (carboxyl ester lipase)
- CES1 (carboxylesterase 1)
- CETP (cholesteryl ester transfer protein)
- CPT1A (carnitine palmitoyltransferase 1A)
- CPT1B (carnitine palmitoyltransferase 1B)
- CPT2 (carnitine palmitoyltransferase 2)
- DGAT1 (diacylglycerol O-acyltransferase 1)
- DGAT2 (diacylglycerol O-acyltransferase 2)
- LIPA (lipase A, lysosomal acid type)
- LIPC (lipase C, hepatic type)
- LIPE (lipase E, hormone sensitive type)
- LIPF (lipase F, gastric type)
- LIPG (lipase G, endothelial type)
- LPL (lipoprotein lipase)
- MGLL (monoglyceride lipase)
- MOGAT1 (monoacylglycerol O-acyltransferase 1)
- MOGAT2 (monoacylglycerol O-acyltransferase 2)
- MOGAT3 (monoacylglycerol O-acyltransferase 3)
- MTTP (microsomal triglyceride transfer protein)
- P4HB (prolyl 4-hydroxylase subunit beta)
- PLB1 (phospholipase B1)
- PNLIP (pancreatic lipase)
- PNLIPRP1 (pancreatic lipase related protein 1)
- PNLIPRP2 (pancreatic lipase related protein 2 (gene/pseudogene))
- PNPLA3 (patatin like domain 3, 1-acylglycerol-3-phosphate O-acyltransferase)
- PNPLA4 (patatin like domain 4, phospholipase and triacylglycerol lipase)
- SLC27A1 (solute carrier family 27 member 1)

Link: http://www.hmdb.ca/metabolites/HMDB46713
